Organism: Homo sapiens
Source: Enrichr library Rummagene kinases
Set type: gene sets mined from supplementary tables of open-access papers
Resource: https://rummagene.com/

Genes (23):
- GPR20 (G protein-coupled receptor 20)
- GPR39 (G protein-coupled receptor 39)
- CNTN1 (contactin 1)
- DNMT3L (DNA methyltransferase 3 like)
- LHX8 (LIM homeobox 8)
- TERT (telomerase reverse transcriptase)
- KRT86 (keratin 86)
- FEZF1 (FEZ family zinc finger 1)
- KCTD1 (potassium channel tetramerization domain containing 1)
- KCNF1 (potassium voltage-gated channel modifier subfamily F member 1)
- HAS1 (hyaluronan synthase 1)
- HOXD4 (homeobox D4)
- CRIM1 (cysteine rich transmembrane BMP regulator 1)
- ZAR1 (zygote arrest 1)
- TLX2 (T cell leukemia homeobox 2)
- BAHCC1 (BAH domain and coiled-coil containing 1)
- INPP5A (inositol polyphosphate-5-phosphatase A)
- PTPRN2 (protein tyrosine phosphatase receptor type N2)
- KCNQ1 (potassium voltage-gated channel subfamily Q member 1)
- GCM2 (GCM transcription factor 2)
- WNT2 (Wnt family member 2)
- FAM20C (FAM20C golgi associated secretory pathway kinase)
- LRP3 (LDL receptor related protein 3)

Gene list: PMC9304422-41698 2022 295 MOESM3 ESM.xlsx-DM naiveBcells-Genes DMPK
Study: PMC9304422
